DNA nuclease activity
Gallus gallus, Gene Ontology annotations

Catalysis of the cleavage of ester linkages within deoxyribonucleic acid.

Identifier: GO:0004536
Synonyms: deoxyribonuclease activity
Parent terms: is a nuclease activity; is a catalytic activity, acting on DNA
Child terms with annotated genes: DNA endonuclease activity (46); DNA exonuclease activity (19)
Aspect: molecular function
Evidence codes: IBA biological aspect of ancestor; IEA electronic annotation

Genes annotated directly (4):
- DFFB (DNA fragmentation factor subunit beta): enables, IBA; IEA
- DNASE1 (deoxyribonuclease 1): enables, IEA
- DNASE1L2 (deoxyribonuclease 1 like 2): enables, IEA
- DNASE1L3 (deoxyribonuclease 1 like 3): enables, IEA

Further genes annotated to more specific terms (56):
DCLRE1A, ERCC4, DCLRE1C, PLD4, NME5, DNA2, ASTE1, ALKBH1, ERCC5, A0A8V1A9M9, DCLRE1B, NME8, TATDN1, RPS3, RBBP8, REXO2, FEN1, PMS2, RAD9B, NEIL1, PMS1, A0A8V0WZG9, POLE, N4BP2, ENDOV,
XRCC3, MRE11, EME1, OGG1, XRCC5, NME7, DICER1, EXD2, ENDOG, PLD3, RAD50, EME2, DNASE2B, RAG1, POLG, GEN1, EXOG, EXO1, APLF, LOC424727, RAD9A, XRCC6, FAN1, NEIL3, NEIL2,
POLB, MGME1, RAD51C, SPO11, ZRANB3, NTHL1
